Organism: Aspergillus nidulans FGSC A4
Source: Gene Ontology annotations
Aspect: biological process
Evidence codes: IEA electronic annotation

Genes annotated directly (3):
- ANIA_00870: involved in, IEA
- ANIA_02977: involved in, IEA
- ANIA_10782: involved in, IEA

GO term: mitochondrial phosphate ion transmembrane transport
The process in which a phosphate ion is transported across a mitochondrial membrane, into or out of the mitochondrion.
Identifier: GO:1990547
Parent terms: is a phosphate ion transmembrane transport
